# Positive Regulation of Coagulation (GO:0050820)

Organism: Homo sapiens
Source: Enrichr library GO Biological Process 2026
Set type: genes annotated to a Gene Ontology biological process
Resource: http://www.geneontology.org/

Genes (12):
ANGPT1, ANGPT2, APOH, EMILIN1, ENPP4, F12, F2, F2R, HPSE, SERPINE1, SERPINF2, ST3GAL4
